# neuropeptide signaling pathway

Organism: Mus musculus
Source: Gene Ontology annotations
Aspect: biological process
Evidence codes: IBA biological aspect of ancestor; IDA direct assay; IEA electronic annotation; IMP mutant phenotype; ISO sequence orthology; ISS sequence or structural similarity; TAS traceable author statement

A G protein-coupled receptor signaling pathway initiated by a neuropeptide binding to its receptor on the surface of a target cell, and ending with the regulation of a downstream cellular process.

Genes annotated directly (36):
- Nmu (neuromedin U): acts upstream of or within, ISO PMID:15635449 | involved in, IBA; ISO; IEA
- Glp1r (glucagon-like peptide 1 receptor): acts upstream of or within, TAS PMID:10650925 | involved in, IEA
- Ucn (urocortin): involved in, IBA; ISO; IEA
- Tyro3 (TYRO3 protein tyrosine kinase 3): acts upstream of or within, IMP PMID:9331176
- Npff (neuropeptide FF-amide peptide precursor): acts upstream of or within, ISO | involved in, IBA; IEA; ISO
- Nmur1 (neuromedin U receptor 1): acts upstream of or within, IDA PMID:15635449 | involved in, IDA PMID:12217421; IBA; ISO
- Glrb (glycine receptor, beta subunit): involved in, IEA; ISO; ISS PMID:8717357
- Adcyap1 (adenylate cyclase activating polypeptide 1): acts upstream of or within, TAS PMID:9729410 | involved in, ISS; IBA; ISO; IEA
- Nms (neuromedin S): acts upstream of or within, ISO PMID:15635449
- Sstr1 (somatostatin receptor 1): acts upstream of or within, IDA PMID:9166719 | involved in, IBA
- Nts (neurotensin): involved in, IBA; IEA; ISO
- Ucn3 (urocortin 3): acts upstream of or within, TAS PMID:11416224
- Sstr2 (somatostatin receptor 2): acts upstream of or within, IDA PMID:9166719 | involved in, IBA
- Nppa (natriuretic peptide type A): involved in, IBA; IEA; ISO
- Agrp (agouti related neuropeptide): acts upstream of or within, IDA PMID:9311920 | involved in, ISS; IBA; IEA; ISO
- Npy (neuropeptide Y): involved in, IBA; ISO; IEA
- Npvf (neuropeptide VF precursor): acts upstream of or within, ISO | involved in, IEA; IBA; ISO
- Oprd1 (opioid receptor, delta 1): acts upstream of or within, IDA PMID:8393575 | involved in, IBA
- Cartpt (CART prepropeptide): acts upstream of or within, TAS PMID:10612705
- Npsr1 (neuropeptide S receptor 1): involved in, ISS; ISO
- Glra1 (glycine receptor, alpha 1 subunit): involved in, ISS; IEA; ISO
- Ntsr1 (neurotensin receptor 1): involved in, IBA; IEA; ISO
- Npffr1 (neuropeptide FF receptor 1): involved in, IBA; ISO; IEA
- Nmur2 (neuromedin U receptor 2): acts upstream of or within, IDA PMID:15635449 | involved in, IDA PMID:12217421; IBA; IEA; ISO
- Rapgef2 (Rap guanine nucleotide exchange factor (GEF) 2): involved in, IDA PMID:23800469; IEA; ISO
- Gpr83 (G protein-coupled receptor 83): involved in, IDA PMID:27117253; IBA
- Hcrtr2 (hypocretin (orexin) receptor 2): involved in, ISS; IBA; ISO; IEA
- Hcrtr1 (hypocretin (orexin) receptor 1): involved in, ISS; IBA; ISO; IEA
- Calca (calcitonin/calcitonin-related polypeptide, alpha): acts upstream of or within, IDA PMID:7698182
- Npffr2 (neuropeptide FF receptor 2): acts upstream of or within, ISO | involved in, IBA; IEA; ISO
- Crcp (calcitonin gene-related peptide-receptor component protein): acts upstream of or within, IDA PMID:9322931
- Gal (galanin and GMAP prepropeptide): acts upstream of or within, IMP PMID:12533601 | involved in, IBA
- Qrfp (pyroglutamylated RFamide peptide): involved in, ISS; IBA; IEA; ISO
- Grp (gastrin releasing peptide): acts upstream of or within, ISO | involved in, IEA; IBA; ISO
- Pnoc (prepronociceptin): involved in, IEA; IBA; ISO
- Gipr (gastric inhibitory polypeptide receptor): acts upstream of or within, TAS PMID:10611300

Genes annotated directly: involved in, IEA; ISO (5):
Rela, Glra2, Gnai1, Gpr37, Sorl1

Genes annotated directly: involved in, IEA; IBA (4):
Mchr1, Nmb, Pdyn, Penk

Genes annotated directly: involved in, IBA (31):
- Npy1r (neuropeptide Y receptor Y1)
- Cckbr (cholecystokinin B receptor)
- Sstr5 (somatostatin receptor 5)
- Rxfp4 (relaxin family peptide receptor 4)
- Oprm1 (opioid receptor, mu 1)
- Ltb4r1 (leukotriene B4 receptor 1)
- Npbwr1 (neuropeptides B/W receptor 1)
- Oprk1 (opioid receptor, kappa 1)
- Npy2r (neuropeptide Y receptor Y2)
- Npy4r (neuropeptide Y receptor Y4)
- Ppy (pancreatic polypeptide)
- Gpr84 (G protein-coupled receptor 84)
- Ntsr2 (neurotensin receptor 2)
- Cysltr2 (cysteinyl leukotriene receptor 2)
- Ptgdr2 (prostaglandin D2 receptor 2)
- Kiss1r (KISS1 receptor)
- Pyy (peptide YY)
- Uts2r (urotensin 2 receptor)
- Nppb (natriuretic peptide type B)
- Cmklr2 (chemerin chemokine-like receptor 2)
- Cysltr1 (cysteinyl leukotriene receptor 1)
- Sstr3 (somatostatin receptor 3)
- Prlhr (prolactin releasing hormone receptor)
- Ltb4r2 (leukotriene B4 receptor 2)
- Crh (corticotropin releasing hormone)
- Oprl1 (opioid receptor-like 1)
- Galr1 (galanin receptor 1)
- Npy5r (neuropeptide Y receptor Y5)
- Sstr4 (somatostatin receptor 4)
- Rxfp3 (relaxin family peptide receptor 3)
- Gpr149 (G protein-coupled receptor 149)

Genes annotated directly: involved in, IEA (23):
Npy6r, Mc1r, Pgr15l, Nmbr, Qrfprl, Qrfpr, Gpr139, Mrgpra4, Mc3r, Mc2r, Gpr171, Mc5r, Prokr1, Grpr, Brs3, Mc4r, Mrgpra1, Prokr2, Scg5, Pth2, Hcrt, Nps, Gpr143

Genes annotated directly: involved in, ISO (8):
- Gnaq (guanine nucleotide binding protein, alpha q polypeptide)
- Ecel1 (endothelin converting enzyme-like 1)
- Crhr1 (corticotropin releasing hormone receptor 1)
- Ecrg4 (ECRG4 augurin precursor)
- Cort (cortistatin)
- Sort1 (sortilin 1)
- Galr3 (galanin receptor 3)
- Npr3 (natriuretic peptide receptor 3)

Further genes annotated to more specific terms (1):
- Galr2 (galanin receptor 2)

Identifier: GO:0007218
Synonyms: neuropeptide signalling pathway
Parent terms: is a G protein-coupled receptor signaling pathway
Child terms with annotated genes: galanin-activated signaling pathway (2)
